mitochondrial complex I intermediate assembly complex
Mus musculus, Gene Ontology annotations

A protein complex involved in mitochondrial respiratory chain complex I (MCI) assembly. The mitochondrial complex I intermediate assembly (MCIA) complex is an inner mitochondrial membrane complex required for the aggregation, arrangement and bonding together of the subunits of the ND2-module of MCI. In humans, the MCIA complex is formed from NDUFAF1, ACAD9, ECSIT, TMEM126B, TMEM186 and COA1.

Identifier: GO:0160295
Synonyms: MCIA complex; mitochondrial CI assembly complex
Parent terms: is a inner mitochondrial membrane protein complex
Aspect: cellular component
Evidence codes: IEA electronic annotation; ISO sequence orthology

Genes annotated directly (5):
- Acad9 (acyl-Coenzyme A dehydrogenase family, member 9): part of, IEA; ISO
- Ndufaf1 (NADH:ubiquinone oxidoreductase complex assembly factor 1): part of, ISO
- Tmem126b (transmembrane protein 126B): part of, IEA; ISO
- Tmem186 (transmembrane protein 186): part of, IEA; ISO
- Ecsit (ECSIT signalling integrator): part of, ISO
